Compound: decynium 22
Species: Homo sapiens
Database: Probes & Drugs

Targets (8):
- ADRA1A (adrenoceptor alpha 1A): biochemical pActivity 7.22
- ADRA1B (adrenoceptor alpha 1B): biochemical pActivity 7.22
- ADRA1D (adrenoceptor alpha 1D): biochemical pActivity 7.22
- NQO2 (N-ribosyldihydronicotinamide:quinone dehydrogenase 2): biochemical pActivity 5.57
- SLC22A1 (solute carrier family 22 member 1): cellular pActivity 5.56
- SLC22A2 (solute carrier family 22 member 2): inhibitor; biochemical pActivity 7.0; cellular pActivity 6.48
- SLC22A3 (solute carrier family 22 member 3): cellular pActivity 6.72
- SLC29A4 (solute carrier family 29 member 4): inhibitor; biochemical pActivity 7.0
